bromide chemotaxis defective
Caenorhabditis elegans, WormBase phenotype annotations

Animals fail to exhibit the same taxis behavior as control animals in response to bromide. In C. elegans, this is characterized by the failure to move towards bromide.

Identifier: WBPhenotype:0001055
Parent terms: is a anion positive chemotaxis defective; is a bromide chemotaxis variant

Genes whose perturbation gives this phenotype (3):
- gcy-4 (Receptor-type guanylate cyclase gcy-4): (allele) WBPaper00033467
- gcy-22 (Receptor-type guanylate cyclase gcy-22): (allele) WBPaper00033467
- che-1 (C2H2-type domain-containing protein;Transcription factor che-1): (allele) WBPaper00033467
